Organism: Homo sapiens
Source: DisGeNET, all sources
Class: Disease or Syndrome

Score 0.3 or more (3):
- DMPK (DM1 protein kinase)
- CNBP (CCHC-type zinc finger nucleic acid binding protein)
- NKX2-5 (NK2 homeobox 5)

Score 0.1 to 0.3 (7):
APOC2, CKM, INSR, MBNL1, CCT3, CELF1, SIX5

Score below 0.1, mostly text-mined (145):
CLCN1, ERCC1, FXN, BUB1, DMD, HCRT, POMC, PRKCA, PRKCB, RANGAP1, NEK6, PRRT2, ACTB, CEBPD, DMWD, MAPT, SCN4A, TNF, MBNL2, ALB, BIN1, APOC1, BCL3, GH1, GSK3B,
KCNN3, MSH3, OXA1L, PGD, RAN, SCN5A, TNNI3, TNNT1, UGT8, CDC42BPB, PLCB1, QPCT, IGHD1-7, REM1, FSD1, FSD1L, MIR206, ALPP, AMH, AMPH, APOE, ARF3, ATHS, ATP1A3, CCND3,
CD59, CDC42, CYP2A6, CYP2A7, CYP2A13, CYP2B6, DDX5, DDX6, F5, FEN1, AFF2, GC, OPN1MW, GHRH, GPR4, IGLC3, IL6, KCNQ1, LDLR, MEF2A, MEF2C, ATXN3, MLH1, MRC1, MSH2,
MSMB, MTM1, MYOG, PEPD, PRKAA1, PRKAA2, PRKAB1, PRKCG, PRNP, PSPN, PSPH, PTBP1, RAP1B, RAP2B, REG1A, ROCK1, RRAS, CLIP1, ATXN1, SRSF2, SLC1A2, SLPI, SRF, STXBP3, SYN1,
TCF4, TP53, CLIP2, ST8SIA4, DYSF, CDC42BPA, MTMR1, WASL, ROCK2, RIDA, CELF2, CTCF, CCL27, LDB3, SPEN, SRRM2, MMD, ATRNL1, FGF21, PDLIM3, RBMS3, DESI1, IGHD1-14, TNFRSF12A, RAB6B,
ASB2, RBFOX1, NAT10, PNO1, JPH3, CELF6, GGCT, ASRGL1, RSPH6A, RAB1B, FAM107B, MAK16, GGTLC1, BPIFA2, SLC35G1, C9orf72, MIR29C, OPN1MW2, OPN1MW3, LOC102724197

Disease: Myotonic Dystrophy
UMLS: C0027126
